CCR10 chemokine receptor binding
Homo sapiens, Gene Ontology annotations

Binding to a CCR10 chemokine receptor.

Identifier: GO:0031735
Parent terms: is a CCR chemokine receptor binding
Aspect: molecular function
Evidence codes: IDA direct assay

Genes annotated directly (3):
- CCL19 (C-C motif chemokine ligand 19): enables, IDA PMID:10706668
- CCL25 (C-C motif chemokine ligand 25): enables, IDA PMID:10706668
- CXCL13 (C-X-C motif chemokine ligand 13): enables, IDA PMID:10706668
